# defense response to Gram-positive bacterium

Organism: Homo sapiens
Source: Harmonizome dataset GO Biological Process Annotations 2023
Set type: biological process
Association: gene-biological process associations from curated gene annotations
Measurement: association by literature curation

Reactions triggered in response to the presence of a Gram-positive bacterium that act to protect the cell or organism. (Gene Ontology, GO_0050830)

Genes (86):
DEFB107A IL6 GBP4 DEFB114 PLA2G1B TLR2 RPL39 REG3G RNASE6 MBL2 LCE3C IL18 KRT6A RNASE12 DEFB104A ADAM17 FCN2 H2BC8 FAU HLA-A CRP RNASE11 RNASE7 PPP1R11 DROSHA
NLRP6 DEFB1 H2BC11 DEFB106A PGLYRP1 RNASE3 DMBT1 RNASE1 EHHADH TIRAP PGLYRP2 CHGA TRAV27 LYG1 IL12A GBP6 GBP7 DEFB103A PGLYRP3 PLA2G2A CAMP H2BC12L DEFB119 HMGB2 HLA-E
LCE3B H2BC21 RNASE2 RNASE8 MPEG1 DEFB4A DEFA6 GBP2 STAB2 CASP4 RNASE10 MR1 PGLYRP4 CTSG RNASE13 ROMO1 GPR15LG TNFRSF14 DEFA3 RARRES2 H2BC12 LYG2 DEFB135 DEFA1 DEFA5
ANG MYD88 DEFA4 GSDMD FGR IL1B DEFB118 SPRR2A LCE3A LYZ DEFB128

Link: http://amigo.geneontology.org/amigo/term/GO_0050830
